mismatch repair complex
Candidozyma auris, Gene Ontology annotations

Any complex formed of proteins that act in mismatch repair.

Identifier: GO:0032300
Parent terms: is a protein-containing complex; part of intracellular anatomical structure
Aspect: cellular component
Evidence codes: IEA electronic annotation

Genes annotated directly (3):
- B9J08_000094: part of, IEA
- B9J08_003189: part of, IEA
- B9J08_004425: part of, IEA
